Organism: Homo sapiens
Source: miEAA, miRPathDB GO Biological process mature

microRNAs (5):
- hsa-miR-125b-5p
- hsa-miR-138-5p
- hsa-miR-140-5p
- hsa-miR-199a-5p
- hsa-miR-200a-3p

microRNA set: positive regulation of epithelial cell differentiation
